Organism: Candida dubliniensis CD36
Source: Gene Ontology annotations
Aspect: biological process
Evidence codes: IEA electronic annotation

Genes annotated directly (1):
- MIS11 (trifunctional formate-tetrahydrofolate ligase/methenyltetrahydrofolate cyclohydrolase/methylenetetrahydrofolate dehydrogenase): acts upstream of or within, IEA

Further genes annotated to more specific terms (2):
SHM2 SHM1

GO term: one-carbon metabolic process
The chemical reactions and pathways involving the transfer of one-carbon units in various oxidation states.
Identifier: GO:0006730
Synonyms: one carbon metabolic process; one carbon metabolism; one-carbon metabolism; one-carbon transfer metabolic process; one-carbon transfer metabolism
Parent terms: is a small molecule metabolic process
Child terms with annotated genes: tetrahydrofolate interconversion (2)
